Organism: Mus musculus
Source: Alliance of Genome Resources disease annotations
Evidence codes: IEA electronic annotation

Associated genes (1):
- Myh7 (myosin, heavy polypeptide 7, cardiac muscle, beta): implicated via orthology, IEA based on MYH7 (Hsa)

Disease: distal myopathy 1
A distal myopathy that is characterized by autosomal dominant inheritance that has material basis in mutation in the MYH7 gene on chromosome 14q11.2.
Identifier: DOID:0070197
Synonyms: distal 1 myopathies; distal myopathy type 1; Gowers disease; Laing distal myopathy; Laing early-onset distal myopathy; MPD1
Parent terms: is a autosomal dominant disease; is a distal myopathy
